Gene list: Photosystem II
Species: Homo sapiens
Database: Enrichr library Jensen COMPARTMENTS
Set type: proteins located in a subcellular compartment
Resource: http://compartments.jensenlab.org/

Genes (206):
ACKR5, ADAMTS2, AK3, AK9, AKTIP, ALB, ALDH18A1, ANGPTL6, AP4M1, APC2, APEX1, ARHGEF4, ARPP21, ATP12A, ATP23, ATP4A, ATP5PF, ATP7A, BFSP2, BLID, BLVRB, BMPR2, BRF1, C1orf210, C3orf18,
C4A, C4BPA, CA1, CACNB3, CALM1, CALM2, CALM3, CAPNS1, CARS1, CAT, CBX8, CDIP1, CDIPT, CEP170, CHIC2, CLPP, CNGA2, COL2A1, COLEC12, CPA1, CPA2, CXXC5, CYCS, CYP24A1, CYP26A1,
DECR1, DET1, DHRS2, DHX9, DNPH1, DRAM2, EFS, EPHA2, EPHB2, EPX, FAAH, FDFT1, FDPS, FDXR, FES, FKBP5, FOXK2, GDPGP1, GFM2, GLUL, GPR152, GPX2, GPX5, GSR, GSX1,
H2AZ1, HAUS3, HCCS, HCFC1, HLA-F, HOXC6, HSPA4, HSPA6, HSPB8, HTRA1, INF2, ITGA2, KRT86, LGALS3BP, LLGL1, LOX, LPO, LRRC25, LRRC4C, LY6K, LZTR1, MAPT, ME1, ME3, MED4,
MESD, MGAM, MICU1, MIDN, MT-CO3, MT-CYB, MT-TE, MT-TG, MT-TH, MT-TK, MT-TV, NAA38, NAB1, NABP1, NADK, NADK2, NAT8, NETO2, NIFK, NLN, NLRP3, NME4, NMNAT2, NOC2L, PAF1,
PC, PDCD6IP, PDF, PGAP3, PGP, PHIP, PIGT, PIN1, PIPOX, PPCS, PPIH, PPOX, PPP1R14A, PPP1R14C, PRDM10, PRDX5, PRDX6, PRODH, PSD3, PSD4, PSG1, PSG2, PTGDR, PXT1, PYCR1,
PYURF, RANGRF, RDH11, RETSAT, RFX6, RIT2, RNH1, RPL22, RPS11, RPS14, RPS18, RPS19, RUNX1T1, SAMHD1, SCGB1D4, SH3TC2, SLC11A1, SLC13A4, SLC25A5, SLC39A5, SLCO2A1, SMAD4, SNRNP40, SPATS1, SPIN3,
SPMAP2, SPTA1, SPX, SRI, SRRM1, STOM, STRBP, TALDO1, TAP1, TGM1, TGM3, TGM4, TP53INP1, TP63, TPO, TRO, TRS-AGA2, TTK, TXN, TYRP1, UAP1, UNK, UQCRFS1, USP39, WDTC1,
WHR1, XK, XPNPEP1, XPNPEP3, YJU2B, YME1L1
